# ZNF440 (zinc finger protein 440)

Organism: Homo sapiens
Source: ChEA3, Enrichr query co-occurrence library
Content: the 300 genes that most often appear with the factor in gene lists submitted for enrichment analysis

Co-occurring genes (298):
EGR1, NCOA3, ZNF441, ZNF700, ZNF844, ZNF468, ZNF780B, ZNF136, HHAT, ZNF439, PRKCSH, HOOK2, AURKB, EFNA2, MDM2, LCOR, ZNF91, ZNF429, BTG2, ZNF14, ZNF611, CDKN1A, ZNF701, PXDN, GDF15,
ZNF443, ZNF772, ZNF83, THBS1, PIGU, FEM1C, TP53INP1, ZNF253, ZNF708, ARID5B, ZNF28, TRAF3, LRIG1, ZNF107, ZNF44, BHLHE40, PDPK1, ZNF426, TXNIP, ZNF100, ZNF117, LDLR, PGF, VCAN, ZNF264,
NEURL1, ABCA1, POLR1G, ZNF557, PMAIP1, ZNF791, ZNF493, ZNF845, ZNF763, EFNB2, ZEB1, JUN, KLHL24, ZNF506, ZNF266, ZNF823, FGFR1, ZNF529, ZNF600, DDIT4, ZNF431, ZNF616, ZNF776, MDM4, ZNF551,
ZNF254, ZNF320, SGK1, ZNF160, ZFP30, ZNF680, ZNF627, ZNF350, ZNF615, ZNF442, SERPINB8, VAV3, RAB11FIP4, FOS, SMAD7, ZNF675, LPP, PLK2, CEMIP2, ZNF606, ZNF491, ZNF69, ZNF43, MAFB, ZNF37A,
POLR1B, SOX9, SATB1, ARL4C, ZNF709, ZNF432, ARHGAP42, ZNF33B, RGS2, FZD9, SLC2A3, ZNF260, ZNF224, ZNF614, SERPINE1, CFLAR, TIPARP, CPEB4, SLC26A2, ZNF669, ZMAT3, MELTF, LIMA1, ZNF84, ZNF234,
ZNF93, DDR2, ITPRIPL2, FGD6, ARRDC3, ZNF417, MXD1, TMT1A, CTDSP2, RAB11FIP1, FOSL2, TAOK1, GATD3, HBEGF, ZNF682, ZFP14, MIER3, ZNF227, METAP2, TNFRSF10D, ZNF841, ABCA5, ZNF780A, ZNF528, CADPS2,
ZNF566, ZNF626, ZNF561, ZNF765, PRRG4, MSX2, ZNF585A, ZNF594, ZNF345, SESN2, HES2, GNPDA1, CELSR1, ZNF607, ZNF141, EPHA4, KLF2, IL6ST, ZNF562, ZNF419, ZNF555, ZNF563, ZNF875, NR3C1, EVI5,
ZNF121, ZNF85, ZNF850, AHNAK, JUNB, PBX1, MGAT4A, ATF3, HSPA4L, SEMA3C, DUSP4, PIK3R1, ZNF433, CLMN, PKN1, ZMAT1, MKNK2, KLF12, ZC3H12C, SAMHD1, ZBTB10, ADM, CHD9, PGPEP1, MYB,
KLF6, VEGFA, MCC, ZNF737, IKZF2, HOOK1, ARRDC4, POPDC1, ATXN3, TNFRSF10B, RUNX1, NRIP1, SMIM29, RFX3, PDCD4, ZNF704, ZNF587, PGAP1, MBNL1, VSIG2, CHEK2, PCDHB16, AHR, RNF141, ZNF75A,
ZNF268, ZNF568, ZNF808, DST, SLC12A6, SESN3, ATM, FOXO3, ZNF829, PRKACB, CPA4, TINAGL1, MLF2, RHOB, KLF5, ZNF480, ZNF302, CCN2, RALGPS2, BCL2L11, JAG1, ZNF292, DAAM1, SSBP2, PTEN,
APOL6, COLEC11, LGR4, KNL1, ID4, LAMA4, H2BC5, ZNF544, KLF7, BCAR3, PPARA, GLIS3, PTP4A3, JARID2, REXO2, RBM47, SMAD6, AKAP12, DUSP6, MAP3K9, ATP8B1, SAMD9, ZNF681, AHNAK2, FANCA,
ZNF799, GPRC5A, PHF3, USP53, H2BC21, NFIA, CDK6, CCNG2, WEE1, TMOD2, SESN1, NTN1, MAP3K1, MYLIP, CBX5, ZNF420, CD44, PFKFB3, NAPSA, DLEC1, THRB, IER3, IFIT2
